# CBFB

Organism: Homo sapiens
Source: Harmonizome dataset MSigDB Cancer Gene Co-expression Modules
Set type: co-expressed gene
Association: gene-gene associations by co-expression of genes across collections of microarray samples
Measurement: gene expression by microarray or RNA-seq

core-binding factor, beta subunit. The protein encoded by this gene is the beta subunit of a heterodimeric core-binding transcription factor belonging to the PEBP2/CBF transcription factor family which master-regulates a host of genes specific to hematopoiesis (e.g., RUNX1) and osteogenesis (e.g., RUNX2). The beta subunit is a non-DNA binding regulatory subunit; it allosterically enhances DNA binding by alpha subunit as the complex binds to the core site of various enhancers and promoters, including murine leukemia virus, polyomavirus enhancer, T-cell receptor enhancers and GM-CSF promoters. Alternative splicing generates two mRNA variants, each encoding a distinct carboxyl terminus. In some cases, a pericentric inversion of chromosome 16 [inv(16)(p13q22)] produces a chimeric transcript consisting of the N terminus of core-binding factor beta in a fusion with the C-terminal portion of the smooth muscle myosin heavy chain 11. This chromosomal rearrangement is associated with acute myeloid leukemia of the M4Eo subtype. Two transcript variants encoding different isoforms have been found for this gene. [provided by RefSeq, Jul 2008] (NCBI Entrez Gene Database, 865)

Genes (94):
RBBP4, DOCK2, KHDRBS1, AIMP1, DDX5, SRSF9, NAP1L1, HNRNPDL, SNRPF, XPO1, NDUFA12, SMC1A, SNRPE, ACAP2, RBM15, FNBP1, SNRPA, BLMH, RNF4, COPS5, ZC3H15, ACTG1, PFN1, FAM111A, TRA2B,
NASP, SET, ATP5F1B, MAPRE1, YWHAQ, ZNHIT3, APEX1, PPIA, INPP5D, TP53, IFI16, PSMA5, DDX18, HNRNPD, EIF3F, DUT, TCEA1, ERH, HNRNPL, NONO, PPP1CC, SUMO2, SLBP, LCP1, HNRNPF,
BRD8, HPRT1, CTCF, SNRPD3, ACADM, CBFB, HMGN1, CAPZA1, POLG, MCM3, CNOT7, DHX9, TAOK3, YWHAZ, HDAC1, PSMB10, SRSF2, POLR2G, SLC25A3, PSMA6, PSMB8, ZBTB1, ILF2, RCHY1, PCBP1,
CSK, PWP1, HNRNPU, RBMX, HNRNPM, ESD, PSMA1, ATXN10, MFNG, ARHGAP45, SRRM1, EIF3D, UBE2I, NUCLEOLIN, TBCB, CAPRIN1, STMN1, ATP5PB, PSME1

Link: http://www.broadinstitute.org/gsea/msigdb/cards/GCM_CBFB
